Obesity, Visceral
Homo sapiens, Enrichr library DisGeNET

Set type: genes associated with a disease
Resource: https://www.disgenet.org

Genes (44):
- ADAMTS13 (ADAM metallopeptidase with thrombospondin type 1 motif 13)
- ADIPOQ (adiponectin, C1Q and collagen domain containing)
- ADRB3 (adrenoceptor beta 3)
- AGT (angiotensinogen)
- AGTRAP (angiotensin II receptor associated protein)
- ALDH1A1 (aldehyde dehydrogenase 1 family member A1)
- APOA2 (apolipoprotein A2)
- APOB (apolipoprotein B)
- APOC3 (apolipoprotein C3)
- APOE (apolipoprotein E)
- CETP (cholesteryl ester transfer protein)
- CNBP (CCHC-type zinc finger nucleic acid binding protein)
- DPP4 (dipeptidyl peptidase 4)
- FABP2 (fatty acid binding protein 2)
- GPR162 (G protein-coupled receptor 162)
- GRN (granulin precursor)
- HBEGF (heparin binding EGF like growth factor)
- HMOX1 (heme oxygenase 1)
- HSD11B1 (hydroxysteroid 11-beta dehydrogenase 1)
- IGF1 (insulin like growth factor 1)
- IRS1 (insulin receptor substrate 1)
- ITLN1 (intelectin 1)
- JPH3 (junctophilin 3)
- LEP (leptin)
- LIPC (lipase C, hepatic type)
- LPAL2 (lipoprotein(a) like 2 (pseudogene))
- LPL (lipoprotein lipase)
- MIR146B (microRNA 146b)
- MMP9 (matrix metallopeptidase 9)
- MTTP (microsomal triglyceride transfer protein)
- NAMPT (nicotinamide phosphoribosyltransferase)
- PNPLA3 (patatin like domain 3, 1-acylglycerol-3-phosphate O-acyltransferase)
- PPARA (peroxisome proliferator activated receptor alpha)
- RBP4 (retinol binding protein 4)
- RIT2 (Ras like without CAAX 2)
- RNU1-1 (RNA, U1 small nuclear 1)
- SERPINE1 (serpin family E member 1)
- SERPINF1 (serpin family F member 1)
- SGSM3 (small G protein signaling modulator 3)
- SIRT1 (sirtuin 1)
- SLC2A4 (solute carrier family 2 member 4)
- SPAG8 (sperm associated antigen 8)
- SREBF1 (sterol regulatory element binding transcription factor 1)
- THBS1 (thrombospondin 1)
